Human rhinovirus A65 2C
Homo sapiens, Enrichr library Virus-Host PPI P-HIPSTer 2020

Set type: human proteins that interact, or are predicted to interact, with a virus or viral protein
Resource: http://phipster.org/

Genes (24):
- YME1L1 (YME1 like 1 ATPase)
- AFG2B (AAA ATPase AFG2B)
- TAP2 (transporter 2, ATP binding cassette subfamily B member)
- ATM (ATM serine/threonine kinase)
- PSMC1 (proteasome 26S subunit, ATPase 1)
- STAT1 (signal transducer and activator of transcription 1)
- TERF1 (telomeric repeat binding factor 1)
- ATAD3C (ATPase family AAA domain containing 3C)
- SPG7 (SPG7 matrix AAA peptidase subunit, paraplegin)
- GRB2 (growth factor receptor bound protein 2)
- SRC (SRC proto-oncogene, non-receptor tyrosine kinase)
- PSMC6 (proteasome 26S subunit, ATPase 6)
- STAT3 (signal transducer and activator of transcription 3)
- BCS1L (BCS1 ubiquinol-cytochrome c reductase complex chaperone)
- UBD (ubiquitin like modifier D)
- APP (amyloid beta precursor protein)
- TERF2 (telomeric repeat binding factor 2)
- RAD23B (RAD23 nucleotide excision repair protein B)
- UBC (ubiquitin C)
- VCP (valosin containing protein)
- FN1 (fibronectin 1)
- BRCA1 (BRCA1 DNA repair associated)
- TK1 (thymidine kinase 1)
- PSMC4 (proteasome 26S subunit, ATPase 4)
